Compound: PD233437
Species: Homo sapiens
Database: Probes & Drugs

Targets (9):
- LMNA (lamin A/C): biochemical pActivity 5.5
- TP53 (tumor protein p53): biochemical pActivity 5.25
- MEN1 (menin 1): biochemical pActivity 4.95
- FFP: biochemical pActivity 4.55
- SKA: biochemical pActivity 5.96
- KMT2A (lysine methyltransferase 2A): biochemical pActivity 4.95
- MAPT (microtubule associated protein tau): biochemical pActivity 5.07
- RORC (RAR related orphan receptor C): biochemical pActivity 6.65
- HTT (huntingtin): biochemical pActivity 5.5
